GO term: histone H3K36me/H3K36me2 demethylase activity
Species: Xenopus laevis
Database: Gene Ontology annotations
Description: Catalysis of the removal of a methyl group from a di- or a monomethyl-lysine residue at position 36 of the histone H3 protein. This is a dioxygenase reaction that is dependent on Fe(II) and 2-oxoglutarate.
Identifier: GO:0140680
Synonyms: histone H3-di/monomethyl-lysine-36 demethylase activity
Parent terms: is a histone H3K36 demethylase activity
Aspect: molecular function
Evidence codes: IEA electronic annotation

Genes annotated directly (3):
- kdm2a.L (lysine (K)-specific demethylase 2A L homeolog): enables, IEA
- kdm2b.L (lysine (K)-specific demethylase 2B L homeolog): enables, IEA
- riox1.L (ribosomal oxygenase 1 L homeolog): enables, IEA
